H3K27ac_CD4 Memory Primary Cells
Homo sapiens, Harmonizome dataset Roadmap Epigenomics Histone Modification Site Profiles

Set type: histone modification site profile
Association: gene-histone modification site profile associations by modification of histone near gene in cell or tissue
Measurement: histone DNA-binding by ChIP-seq

Genes (2161):
AACS, AAGAB, AAK1, AAMP, AAR2, AARS1, AARS2, AARSD1, AASDH, AASDHPPT, AASS, ABAT, ABCA2, ABCA5, ABCB7, ABCB8, ABCC1, ABCC4, ABCC5, ABCD1, ABCF3, ABCG1, ABHD1, ABHD10, ABHD11,
ABHD12, ABHD13, ABHD14B, ABHD17B, ABHD6, ABI2, ABITRAM, ABL1, ABL2, ABLIM2, ABRAXAS1, ABT1, ABTB1, ACACA, ACAD11, ACAD9, ACADS, ACADSB, ACAP2, ACAP3, ACAT2, ACBD4, ACBD6, ACCS, ACE,
ACER2, ACER3, ACIN1, ACO1, ACO2, ACOT13, ACOT7, ACOT8, ACOX1, ACOX3, ACP1, ACP5, ACP6, ACSF3, ACSL1, ACSL3, ACSM3, ACSS1, ACSS2, ACTA2, ACTR10, ACTR2, ACTR3, ACTR3C, ACTR5,
ACVR1, ACVR1B, ACVR1C, ACVR2A, ACY1, ACY3, ACYP2, ADA, ADAM15, ADAM17, ADAM22, ADAM8, ADAMTS3, ADAMTS6, ADAR, ADAT2, ADAT3, ADCK1, ADCK5, ADGRB3, ADH5, ADI1, ADIPOR2, ADISSP, ADNP,
ADO, ADPGK, ADPRH, ADSL, ADSS1, AFG3L1P, AFG3L2, AFTPH, AGBL2, AGBL3, AGBL5, AGGF1, AGK, AGL, AGMAT, AGPAT4, AGPAT5, AGTPBP1, AGTRAP, AHCTF1, AHCYL1, AHCYL2, AHDC1, AHI1, AHSA1,
AHSA2P, AIDA, AIG1, AIMP1, AIMP2, AIRIM, AK1, AK2, AK7, AK8, AK9, AKAP7, AKAP8, AKAP9, AKIP1, AKIRIN2, AKR1B1, AKR7A2, AKT1, AKT1S1, AKTIP, ALAD, ALAS1, ALDH18A1, ALDH1B1,
ALDH3A2, ALDH4A1, ALDH5A1, ALG1, ALG10, ALG10B, ALG11, ALG14, ALG3, ALG6, ALG8, ALKBH1, ALKBH3, ALKBH4, ALKBH6, ALKBH8, ALMS1, ALOX15P1, ALOXE3, ALS2CL, ALYREF, AMACR, AMDHD1, AMIGO1, AMIGO3,
AMN1, AMOT, ANAPC1, ANAPC11, ANAPC13, ANAPC16, ANAPC2, ANAPC4, ANAPC7, ANGEL2, ANKEF1, ANKFY1, ANKH, ANKHD1, ANKHD1-EIF4EBP3, ANKRD13A, ANKRD16, ANKRD17, ANKRD28, ANKRD31, ANKRD33B, ANKRD36, ANKRD36B, ANKRD42, ANKRD49,
ANKRD54, ANKRD6, ANKRD9, ANKS3, ANKS6, ANKZF1, ANLN, ANO10, ANTKMT, ANXA2, ANXA2R, ANXA4, ANXA7, AOPEP, AP1AR, AP1G1, AP1G2, AP1M1, AP1S1, AP1S2, AP1S3, AP2A1, AP2M1, AP3B1, AP3S1,
AP4B1, AP4M1, AP5Z1, APAF1, APBA3, APBB1, APC, APEX2, APH1B, APLNR, APMAP, APOBEC2, APOBEC3C, APOBEC3H, APOE, APOL6, APOM, APOO, APOOL, APPL1, APPL2, APTX, AQP11, AQR, ARAP1,
ARAP2, ARB2A, ARB2BP, ARF4, ARFGEF1, ARFGEF2, ARFIP1, ARG2, ARHGAP10, ARHGAP11A, ARHGAP11B, ARHGAP12, ARHGAP15, ARHGAP17, ARHGAP18, ARHGAP21, ARHGAP26, ARHGAP33, ARHGAP5, ARHGDIA, ARHGEF10, ARHGEF11, ARHGEF18, ARHGEF40, ARID2,
ARID3A, ARID3B, ARID4A, ARID4B, ARIH1, ARIH2, ARK2N, ARL1, ARL10, ARL11, ARL13B, ARL2, ARL2-SNX15, ARL2BP, ARL4A, ARL5B, ARL6IP6, ARMC10, ARMC2, ARMC5, ARMC6, ARMC7, ARMC9, ARMCX3, ARMH1,
ARMH3, ARPC1A, ARPC4, ARRB1, ARRDC1, ARRDC2, ARRDC4, ARSA, ARSK, ASAH2B, ASAP3, ASB13, ASB8, ASCC2, ASF1B, ASH1L, ASH2L, ASPH, ASPHD2, ASPSCR1, ASTE1, ASXL2, ATAD3A, ATAD3B, ATAD5,
ATE1, ATF2, ATF4, ATF6, ATF7, ATG101, ATG12, ATG13, ATG14, ATG16L2, ATG2B, ATG3, ATG4A, ATG4B, ATG4C, ATG4D, ATG7, ATL3, ATMIN, ATOSA, ATOX1, ATP10D, ATP13A2, ATP1B2, ATP1B3,
ATP2C1, ATP5F1A, ATP5F1C, ATP5F1D, ATP5ME, ATP5MJ, ATP5PB, ATP5PF, ATP5PO, ATP6AP2, ATP6V1C1, ATP6V1H, ATP7B, ATP8B3, ATP9B, ATPAF2, ATPSCKMT, ATR, ATRIP, ATRN, ATRX, ATXN1L, ATXN7L1, ATXN7L2, AUNIP,
AUP1, AURKAIP1, AURKB, AVEN, AVPI1, AXDND1, AXL, AZI2, B3GALT6, B3GLCT, B3GNT8, B3GNT9, B9D1, B9D2, BACC1, BACE1, BAD, BAG1, BAG2, BANF1, BANP, BAP1, BAX, BBIP1, BBS1,
BBS10, BBS12, BBS2, BBS4, BBS5, BBS7, BBS9, BCAP29, BCAP31, BCAS2, BCAS3, BCAT2, BCCIP, BCKDHA, BCKDK, BCL2L11, BCL2L12, BCL3, BDH2, BDNF-AS, BET1L, BEX2, BEX4, BEX5, BICD2,
BICDL1, BICRAL, BIK, BIN3, BLM, BLOC1S1, BLOC1S1-RDH5, BLOC1S2, BLOC1S3, BLOC1S4, BLOC1S5, BLOC1S5-TXNDC5, BLOC1S6, BLVRA, BLVRB, BMP2K, BMPR1A, BMS1P4, BNIP1, BNIP3L, BOD1, BOD1L1, BOLA3, BOLA3-DT, BOP1,
BORA, BORCS7, BORCS7-ASMT, BPHL, BPNT1, BPTF, BRAF, BRAP, BRCA1, BRCC3, BRD3, BRD7, BRD8, BRF1, BRF2, BRI3, BRIP1, BRIX1, BRME1, BRMS1L, BROX, BRPF3, BSCL2, BSDC1, BST2,
BTAF1, BTBD10, BTBD6, BTBD7, BTD, BTF3L4, BTN2A2, BTN2A3P, BTN3A1, BUB1, BUB1B, BUD13, BUD31, BYSL, BZW2, C10orf71, C10orf88, C11orf21, C11orf24, C11orf58, C12orf43, C12orf60, C12orf75, C14orf119, C14orf93,
C16orf46, C16orf86, C16orf95, C17orf58, C18ORF21, C18orf54, C19orf44, C19orf47, C19orf48P, C19orf73, C1GALT1C1, C1orf159, C1orf220, C1orf53, C1orf54, C1QBP, C1RL, C21orf91-OT1, C22orf23, C2CD3, C2CD5, C2orf42, C2orf68, C2orf69, C2orf76,
C3AR1, C3orf52, C3orf62, C4orf46, C5orf15, C5orf22, C5orf34, C5orf63, C7orf25, C7orf57, C8orf33, C8orf82, C9orf40, C9orf72, CA11, CA5B, CAAP1, CABIN1, CABLES2, CACFD1, CACTIN, CACTIN-AS1, CACYBP, CALCOCO1, CALM2,
CALR3, CALU, CAMK1D, CAMK2G, CAMK2N1, CAMKK1, CAMKMT, CAMLG, CAMSAP2, CAMTA1, CAMTA2, CANT1, CANX, CAPG, CAPN10, CAPN15, CAPN5, CAPRIN2, CAPZA1, CARD16, CARF, CARINH, CARM1, CASC2, CASC3,
CASK, CASP12, CASP4, CASP8AP2, CASTOR3P, CAT, CATSPERE, CBFA2T2, CBFB, CBL, CBLL1, CBX8, CBY1, CC2D1A, CC2D1B, CC2D2B, CCAR1, CCDC102B, CCDC107, CCDC121, CCDC122, CCDC124, CCDC126, CCDC13, CCDC134,
CCDC136, CCDC138, CCDC144BP, CCDC15, CCDC152, CCDC157, CCDC163, CCDC169, CCDC169-SOHLH2, CCDC171, CCDC180, CCDC184, CCDC22, CCDC24, CCDC28A, CCDC34, CCDC38, CCDC43, CCDC59, CCDC6, CCDC61, CCDC71, CCDC82, CCDC83, CCDC86,
CCDC87, CCDC88B, CCDC92, CCDC93, CCN1, CCNB1, CCNB2, CCND2, CCNE2, CCNF, CCNG1, CCNK, CCNQ, CCNYL1, CCR5, CCS, CCT3, CCT5, CCT6A2P, CCT6A3P, CCT6B, CCT7, CCZ1, CCZ1B, CD109,
CD226, CD274, CD2BP2, CD37, CD38, CD46, CD55, CD63, CD68, CD69, CD72, CD83, CD99L2, CD99P1, CDADC1, CDAN1, CDC123, CDC20, CDC23, CDC25A, CDC25C, CDC26, CDC27, CDC37, CDC37L1,
CDC42SE2, CDC5L, CDC73, CDCA2, CDCA4, CDCA5, CDCA7, CDIN1, CDK1, CDK10, CDK11A, CDK11B, CDK19, CDK2, CDK20, CDK4, CDK5RAP1, CDK5RAP2, CDK5RAP3, CDK7, CDK8, CDKL2, CDKL3, CDKL5, CDKN2B,
CDNF, CDON, CDPF1, CDS1, CEACAM1, CEBPE, CEBPG, CEBPZ, CENPA, CENPBD1P, CENPF, CENPH, CENPK, CENPL, CENPO, CENPP, CENPQ, CENPS, CENPS-CORT, CENPU, CEP104, CEP112, CEP120, CEP126, CEP131,
CEP135, CEP152, CEP162, CEP170, CEP170B, CEP19, CEP192, CEP20, CEP250, CEP290, CEP41, CEP43, CEP55, CEP57L1, CEP63, CEP68, CEP70, CEP76, CEP78, CEP83, CEP89, CERS2, CERS5, CES2, CETN2,
CETN3, CETN4P, CFAP206, CFAP20DC, CFAP210, CFAP263, CFAP298, CFAP36, CFAP410, CFAP43, CFAP53, CFAP57, CFAP61, CFAP69, CFDP1, CGN, CGRRF1, CH25H, CHAC1, CHAC2, CHAF1B, CHAMP1, CHCHD1, CHCHD10, CHCHD2,
CHCHD4, CHCHD5, CHCHD6, CHCHD7, CHEK2, CHFR, CHIC1, CHIC2, CHKB, CHKB-CPT1B, CHLSN, CHMP1B, CHMP2B, CHMP3, CHMP5, CHMP6, CHPF, CHPT1, CHRNA10, CHST14, CHST2, CHTF18, CHTF8, CHUK, CHURC1,
CHURC1-FNTB, CIAO2B, CIAPIN1, CIDECP1, CIMIP5, CINP, CIPC, CIRSR, CISD2, CISD3, CIT, CITED4, CKAP4, CLASP2, CLASRP, CLCC1, CLCN6, CLCN7, CLDN12, CLHC1, CLIC4, CLIP2, CLK2, CLOCK, CLP1,
CLPB, CLPTM1L, CLSTN1, CLTC, CLUHP3, CLUL1, CLYBL, CMC1, CMC4, CMPK1, CMPK2, CMSS1, CMTM8, CMTR2, CNEP1R1, CNIH1, CNNM2, CNOT2, CNOT4, CNOT7, CNP, CNPPD1, CNPY2, CNPY4, COA4,
COA6, COA7, COCH, COG2, COG3, COG5, COG6, COG7, COG8, COIL, COLGALT1, COMMD1, COMMD10, COMMD2, COMMD4, COMMD6, COMMD8, COMMD9, COPB1, COPB2, COPE, COPG1, COPG2, COPRS, COPS2,
COPS3, COPS4, COPS5, COPS6, COPZ1, COQ10A, COQ10B, COQ2, COQ3, COQ4, COQ5, COQ6, COQ7, COQ8B, COQ9, CORO1C, CORO2A, COX10, COX11, COX14, COX15, COX17, COX4I1, COX5A, COX5B,
COX6A1, COX7A2, COX7A2L, COX7C, COX8A, CPAP, CPD, CPEB4, CPLANE1, CPNE8, CPPED1, CPSF3, CPSF4, CPSF6, CPSF7, CPVL, CRABP2, CRACR2A, CRADD, CREBBP, CREBRF, CREG1, CRELD1, CRIPT, CRLS1,
CRNDE, CROT, CRPPA, CRTC1, CRTC3, CRY1, CRYBB1, CRYL1, CRYZ, CRYZL1, CSAD, CSAG1, CSF2, CSNK1G1, CSNK2A1, CSNK2A2, CSRP1, CSRP2, CSTB, CSTF2, CTBS, CTDNEP1, CTDP1, CTDSPL, CTDSPL2,
CTH, CTNNA1, CTNNBL1, CTNS, CTR9, CTSC, CUL4A, CUL9, CUTC, CUX1, CWC22, CWC25, CWF19L1, CWF19L2, CXCL16, CXCL2, CXCL3, CXCR6, CXorf58, CYB561, CYB561D2, CYB5A, CYB5B, CYB5D1, CYB5D2,
CYB5R1, CYB5R4, CYBA, CYC1, CYCS, CYFIP1, CYP2U1, CYP3A5, CYP46A1, CYP4F12, CYP4V2, CYRIB, CYSTM1, CZIB, DAAM1, DACT3, DAGLB, DANCR, DAP, DAPK2, DAPP1, DARS1, DARS2, DBF4, DBF4B,
DBI, DBIL5P, DBR1, DBT, DCAF13, DCAF16, DCAF17, DCAF4, DCAF6, DCAKD, DCBLD1, DCBLD2, DCDC1, DCLRE1A, DCP1B, DCPS, DCTN1, DCTN3, DCTN5, DCTN6, DCTPP1, DCUN1D2, DCUN1D5, DCXR, DDHD2,
DDOST, DDX1, DDX11, DDX11L2, DDX19A, DDX19B, DDX20, DDX23, DDX28, DDX42, DDX46, DDX47, DDX50, DDX51, DDX52, DDX54, DDX55, DDX59, DDX6, DDX60, DECR1, DEDD2, DEFB133, DEGS1, DEMA1,
DENND10, DENND10P1, DENND2C, DENND3, DENR, DEPDC1, DEPDC1B, DEPDC5, DEPP1, DERA, DERL2, DESI1, DET1, DFFB, DGAT2, DGCR6, DGCR6L, DGKD, DGKE, DGKH, DGKZ, DHCR24, DHDDS, DHFR, DHFR2,
DHODH, DHPS, DHRS11, DHRS12, DHRS3, DHRS4, DHRS4L1, DHRS7, DHRS7B, DHX29, DHX34, DHX35, DHX37, DHX40, DHX57, DHX58, DIAPH3, DIPK1A, DIS3L, DIS3L2, DISC1, DISP1, DIXDC1, DKC1, DLD,
DLG4, DLGAP5, DLX1, DLX2, DLX4, DMAC2, DMAC2L, DMAP1, DMC1, DMWD, DMXL1, DNAAF3, DNAAF4-CCPG1, DNAAF8, DNAH6, DNAH7, DNAI1, DNAI7, DNAJA4, DNAJB4, DNAJB5, DNAJC17, DNAJC18, DNAJC24, DNAJC25,
DNAJC25-GNG10, DNAJC27, DNAJC27-AS1, DNAJC28, DNAJC30, DNAJC4, DNAJC8, DNAL1, DNAL4, DNASE1L1, DNLZ, DNM1P46, DNMBP, DNPEP, DNTTIP1, DNTTIP2, DOCK2, DOCK4, DOCK6, DOCK9, DOK1, DOLK, DORIP1, DPAGT1, DPCD,
DPF3, DPH1, DPH2, DPH3, DPH5, DPH6, DPH7, DPM1, DPM3, DPP7, DPP9, DPY19L2P2, DPY19L3, DPY19L4, DPY30, DPYD, DRAM1, DRAM2, DRC2, DRC9, DRG2, DROSHA, DSCC1, DSEL, DSN1,
DSTN, DSTYK, DTD1, DTD2, DTWD1, DTWD2, DTX3, DTX3L, DTX4, DTYMK, DUS1L, DUS3L, DUSP10, DUSP12, DUSP13B, DUSP18, DUSP22, DUSP23, DUSP3, DUSP6, DVL1, DYM, DYNC1H1, DYNC1LI1, DYNC2H1,
DYNLL1, DYNLRB1, DYNLRB2, DYNLT3, DYRK3, DZANK1, DZIP3, E2F5, E2F6, E2F7, E2F8, EAF2, EAPP, EBNA1BP2, EBP, EBPL, ECD, ECI1, EDC3, EDC4, EDEM3, EDF1, EDRF1, EEF1DP3, EEF1E1,
EEF1E1-BLOC1S5, EEF2KMT, EEFSEC, EEIG2, EFCAB12, EFCAB13, EFCAB6, EFCAB7, EFHC1, EFHC2, EFHD1, EFL1, EFNA3, EFNB1, EFTUD2, EHD3, EHHADH, EID1, EID3, EIF1AD, EIF1AX, EIF1AY, EIF2A, EIF2AK2, EIF2AK3,
EIF2AK4, EIF2B1, EIF2B2, EIF2B3, EIF2B4, EIF2B5, EIF2S1, EIF2S3, EIF3B, EIF3D, EIF3G, EIF3J, EIF3L, EIF4A3, EIF4E2, EIF4EBP1, EIF4EBP2, EIF4EBP3, EIF4ENIF1, EIF5, EIF6, ELAC1, ELAC2, ELAVL1, ELL3,
ELMOD2, ELMOD3, ELOF1, ELOVL4, ELP1, ELP2, ELP3, ELP5, ELP6, EMC1, EMC10, EMC2, EMC3, EMC4, EMC6, EMC7, EMC8, EMD, EML5, EMP1, EMSY, ENDOV, ENGASE, ENHO, ENKD1,
ENO4, ENOX2, ENPP2, ENPP4, ENSA, ENTPD3-AS1, ENTPD7, EOGT, EOLA1, EP300, EPB41, EPB41L5, EPC2, EPG5, EPHA1, EPHA4, EPHB4, EPHB6, EPHX2, EPM2A, EPN1, EPRS1, EPS15, EPS15L1, EPS8,
EPSTI1, ERAL1, ERBIN, ERC1, ERCC1, ERCC2, ERCC3, ERCC5, ERCC6, ERCC6L, ERCC8, EREG, ERG28, ERGIC2, ERGIC3, ERH, ERICH6, ERMAP, ERMARD, ERN1, ERO1A, ERO1B, ERP44, ESAM, ESCO2,
ESD, ESPL1, ESRRA, ESS2, ESYT2, ETF1, ETFA, ETFDH, ETNK2, ETV5, ETV7, EVA1C, EVI5, EVI5L, EXD2, EXO1, EXO5, EXOC1, EXOC2, EXOC3, EXOC3-AS1, EXOC6, EXOC6B, EXOC7, EXOC8,
EXOSC1, EXOSC10, EXOSC3, EXOSC4, EXOSC8, EXOSC9, EXPH5, EZH1, F11R, F2RL1, F5, FAAP24, FABP5, FAF1, FAF2, FAH, FAHD2A, FAHD2B, FAM110C, FAM111B, FAM114A2, FAM120A, FAM120B, FAM120C, FAM131A,
FAM135A, FAM149B1, FAM151B, FAM153CP, FAM161A, FAM161B, FAM162A, FAM167A, FAM168A, FAM168B, FAM185A, FAM193B, FAM201A, FAM216A, FAM217B, FAM219A, FAM220A, FAM222B, FAM227B, FAM229B, FAM234A, FAM241B, FAM32A, FAM3A, FAM3C,
FAM53A, FAM66B, FAM66C, FAM76A, FAM76B, FAM86C1P, FAM86C2P, FAM86DP, FAM86EP, FAM86FP, FAM89A, FAM91A1, FAN1, FANCA, FANCB, FANCC, FANCD2, FANCF, FANCG, FANCL, FANCM, FAR1, FASN, FASTKD2, FAU,
FBF1, FBH1, FBL, FBRSL1, FBXL13, FBXL17, FBXL18, FBXL19-AS1, FBXL20, FBXL6, FBXO11, FBXO17, FBXO21, FBXO22, FBXO25, FBXO27, FBXO30, FBXO33, FBXO38, FBXO4, FBXO41, FBXO42, FBXO45, FBXO46, FBXO48,
FBXW2, FBXW4, FBXW8, FBXW9, FCGR2A, FCHO2, FCHSD1, FCHSD2, FCSK, FDFT1, FDX2, FDXACB1, FDXR, FECH, FEM1A, FEN1, FERRY3, FEZ2, FGF14-IT1, FGF2, FGF22, FGFR4, FGGY, FGL2, FHIP1B,
FHIP2B, FHIT, FHOD1, FICD, FIG4, FIGNL1, FIRRM, FITM2, FKBP10, FKBP15, FKBP5, FKBP8, FKBP9, FKRP, FKTN, FLCN, FLII, FLJ13224, FLJ30679, FLJ36777, FLJ37035, FLYWCH2, FMC1, FMO4, FMO5,
FN3KRP, FNBP1L, FNDC11, FNIP2, FOS, FOSL2, FOXA1, FOXA3, FOXJ1, FOXK2, FOXN3, FOXO3, FOXO4, FOXP1, FOXRED2, FPGS, FPGT, FPGT-TNNI3K, FRAT1, FRMD6-AS1, FSAF1, FSD1L, FSIP1, FTCDNL1, FTO,
FTSJ3, FUBP3, FUCA1, FUCA2, FUNDC1, FUT4, FXR1, FXR2, FYCO1, FZD1, FZD3, FZD4, G6PC3, G6PD, GAA, GAB1, GABPA, GABPB2, GABRE, GAD1, GADD45G, GADD45GIP1, GALE, GALK1, GALK2,
GALNT10, GALNT11, GALNT2, GALNT3, GALNT7, GAN, GANC, GAPVD1, GARIN5A, GART, GAS1, GATA1, GATB, GBA2, GBGT1, GBP1P1, GBP4, GCA, GCC2, GCDH, GCFC2, GCSH, GDA, GDAP1, GDAP2,
GDI2, GDPD1, GDPD5, GEM, GEMIN2, GEMIN4, GEMIN6, GEMIN8, GET3, GET4, GFER, GFM1, GFM2, GFOD2, GFPT1, GGA1, GGA2, GGCT, GGCX, GGH, GGN, GGPS1, GHDC, GHITM, GHRL,
GHRLOS, GID4, GIMAP5, GIMAP7, GIMAP8, GIN1, GINM1, GINS3, GINS4, GIT1, GJC3, GK, GK5, GKAP1, GLA, GLCE, GLE1, GLI4, GLIPR1, GLIPR1L2, GLMN, GLMP, GLOD4, GLRX, GLYCTK,
GLYR1, GMCL1, GMDS, GMEB1, GMEB2, GMFB, GMPPA, GMPPB, GMPR2, GNA12, GNAO1, GNAQ, GNAZ, GNB1, GNB1L, GNG3, GNG5, GNL2, GNL3, GNL3L, GNPAT, GNPDA2, GNPNAT1, GNPTG, GNRHR2,
GNS, GOLGA1, GOLGA2, GOLGA3, GOLGA7, GOLGA8B, GOLGB1, GOLPH3L, GOLT1B, GON4L, GORAB, GOSR1, GOSR2, GOT1, GPALPP1, GPAM, GPAT3, GPATCH11, GPATCH2, GPATCH2L, GPATCH3, GPATCH4, GPBP1L1, GPC2, GPD1L,
GPHRA, GPHRB, GPKOW, GPN1, GPN3, GPR107, GPR108, GPR135, GPR137B, GPR137C, GPR15, GPR157, GPR171, GPR176, GPR18, GPR3, GPR63, GPR85, GPRASP3, GPS2, GPSM2, GPX1, GPX7, GRAMD1A, GREM2,
GRHPR, GRIPAP1, GRK4, GRK5, GRPEL1, GRWD1, GSAP, GSDMD, GSK3B, GSN, GSPT2, GSS, GSTA4, GSTM1, GSTM4, GSTO2, GSTT1, GSTZ1, GTF2B, GTF2E1, GTF2F1, GTF2F2, GTF2H1, GTF2H2C, GTF2H2C_2,
GTF2H3, GTF2H5, GTF2I, GTF2IRD1, GTF3C3, GTF3C5, GTPBP10, GTPBP2, GTPBP4, GTSE1, GTSE1-DT, GTSF1, GUCD1, GUF1, GUSBP2, GUSBP5, GXYLT1, GYS1, GZMM, H2AC14, H2AC15, H2AC25, H2AC8, H2BC10, H2BC14,
H2BC15, H2BC18, H2BC21, H2BC26, H2BC5, H2BC6, H2BC8, H2BC9, H4C1, H4C15, H4C16, H4C3, H6PD, HACD1, HACL1, HADHA, HADHB, HAR1B, HARBI1, HARS1, HARS2, HASPIN, HAUS1, HAUS2, HAUS4,
HAUS5, HAUS6, HAVCR2, HAX1, HBZ, HCCS, HCFC1R1, HCG11, HCG25, HDAC1, HDAC11, HDAC4, HDAC5, HDDC2, HDDC3, HDGFL2, HDHD2, HDHD5-AS1, HDIP1, HDLBP, HEATR1, HEATR3, HEATR5A, HEATR5B, HECTD1,
HECTD2, HECTD3, HECTD4, HELZ, HELZ2, HENMT1, HERC3, HERC5, HERC6, HES1, HEXA, HFE, HIBADH, HIBCH, HIC1, HIGD1A, HIGD2B, HILPDA, HINFP, HINT2, HINT3, HIP1, HIP1R, HIPK3, HIRA,
HLA-L, HLCS, HLF, HMBOX1, HMBS, HMG20B, HMGA1, HMGCL, HMGCR, HMGCS1, HMGN2, HMGN3, HMGN4, HMGXB3, HMGXB4, HMMR, HMOX2, HNRNPA1, HNRNPA1L2, HNRNPA1P10, HNRNPA2B1, HNRNPH2, HNRNPK, HOMEZ, HOOK1,
HOOK2, HOTAIRM1, HOXB4, HOXB6, HOXB7, HP1BP3, HPCAL4, HPF1, HPRT1, HPS5, HPS6, HROB, HS1BP3, HS2ST1, HSBP1, HSBP1L1, HSCB, HSD11B1, HSD17B10, HSD17B11, HSD17B14, HSD17B7, HSD17B7P2, HSD52, HSDL2,
HSF1, HSF2, HSP90AA1, HSPA14, HSPA1L, HSPA2, HSPA4, HSPA5, HSPBP1, HSPD1, HSPH1, HTATIP2, HTATSF1, HTR2B, HTT, HTT-AS, HUS1, HYAL3, HYCC2, HYI, HYKK, IAH1, IBTK, ICA1L, ICAM1,
ICAM3, ICAM5, ICE1, ICE2, IDE, IDH3A, IDH3B, IDH3G, IFI27, IFI27L2, IFI30, IFIT1, IFIT2, IFIT3, IFIT5, IFITM2, IFNAR1, IFNG, IFNLR1, IFT140, IFT172, IFT20, IFT22, IFT27, IFT52,
IFT57, IFT74, IFT88, IGBP1, IGF1R, IGFBP3, IGHMBP2, IGSF3, IGSF8, IGSF9B, IKBIP, IKBKB, IKZF3, IKZF4, IKZF5, IL13RA1, IL15, IL17RE, IL18BP, IL18RAP, IL2, IL27RA, IL4I1, IL5RA, IL6ST,
IL7, IL7R, ILDR2, ILF3, ILKAP, IMPA1, IMPDH1, INAFM1, INCENP, ING2, ING3, ING4, ING5, INGX, INIP, INKA1, INKA2, INO80, INO80D, INPP4B, INPP5F, INTS1, INTS10, INTS11, INTS15,
INTS4, INTS6, INTS8, INTS9, INVS, IP6K1, IP6K2, IPMK, IPO13, IPO9, IPPK, IQCH, IQGAP1, IRAK1, IRAK1BP1, IRAK2, IRAK4, IREB2, IRF2, IRF2BP1, IRF4, IRF6, ISCA2, ISCU, ISG20L2,
ISOC1, ISX, ISY1, ISY1-RAB43, ITCH, ITFG1, ITGA1, ITGA3, ITGAL, ITGAV, ITGB1BP1, ITGB3BP, ITPKC, ITPR2, ITSN1, JAGN1, JAKMIP2, JAZF1, JAZF1-AS1, JKAMP, JMJD1C, JMJD4, JMJD7, JPT2, KICS2,
KLHL27, KNL1, KYAT3, LINC02693, LRATD2, LY6S-AS1, MAIP1, MAPDA, MCUB, METTL26, MIDEAS, MIGA2, MIMS1, MIMS2, MINDY2, MINDY4, MISO1, MOSMO, MRM2, MRNIP, MRPL58, MTNAP1, MTRES1, MYG1, NAXE,
NCBP3, NDUFAF8, NIBAN1, NIBAN3, NIPSNAP2, NKAPD1, NOCT, NOP53, NOPCHAP1, PABIR1, PALM2AKAP2, PATJ, PAXX, PCOTH, PEAK3, PEX39, PHAF1, POFUT4, POLR1G, PRMT2IP, PRXL2C, PSMA3-AS1, PUDP, QNG1, QTGAL,
QTMAN, RADX, RAMAC, RBIS, REX1BD, RIDA, RIGI, RIMOC1, RTL10, RTL8A, RTL8C, RTRAF, SELENOI, SGF29, SHFL, SHLD1, SIRAL1, SLC49A4, SLC71A2, SLC71A3P, SLF1, SLIRP-OT1, SMIM29, SNHG28, SNHG32,
SPEN-AS1, SPMIP4, SPOUT1, SPRING1, STMP1, SVBP, TEDC2, TENT5A, TENT5B, TIMM29, TLCD3A, TMEM250, TMEM268, TOGARAM1, TOP6BL, TSLIG3A, TWNK, UQCC6, UTP25, UTP4, VCF1, VCF2, VMA22, VPS50, WASHC2A,
WASHC2C, WDCP, WHRN, YJU2, YJU2B, YWHAH-AS1, ZFTA, ZNF473CR, ZNF875, ZNG1A, ZNG1B
